Human Inh L2-5 PVALB HHIPL1
Homo sapiens, Enrichr library Allen Brain Atlas 10x scRNA 2021

Set type: marker genes of a cell type
Resource: https://portal.brain-map.org/

Up-regulated or higher (126):
ABCD3, ACADSB, ADAR, AKAP1, ANXA6, ARG2, ARHGAP35, ARSG, ATP5MC3, ATPAF1, B3GALNT2, BCAS4, CACNA2D2, CCDC146, CDC42EP3, CDS1, CNTNAP3P2, CPEB2-DT, CYFIP1, CYP4V2, DECR1, DELE1, DNAJC21, DRC8, DYNLT2B,
EIF2AK4, EMC2, EML2, EOGT, EPM2A, ERMP1, FAM78B, FBLN7, FGF9, FLRT3, GABRD, GGA2, GPR176, GPR75-ASB3, GREB1, GSAP, GSR, GUSBP11, HDLBP, HOOK2, HS6ST1, HSPD1, IFT88, IMMT, INPP5B,
INTS4P1, IPO9-AS1, IST1, KCNAB3, KLHL22, KSR1, LDAH, LGI3, LGR4, LIMA1, LOC100130691, LOC101927359, LOC101929767, LOC105374013, LOC105375485, LOC105375492, LOC105378083, LOC105378663, LYPLA1, MANBA, MAP1A, MAP7D1, MB21D2, MIPEP, MKNK1,
MRRF, MSRB3, MTMR4, MTMR6, MYO19, NBPF1, NCOA3, NIPSNAP2, NNT-AS1, NUP93, PITPNA, PLXNC1, PNKD, PNMA3, PPARG, PRDX2, PRKRA, PRPSAP1, PXDNL, RAB12, RAB24, RAD52, RASSF8, RBM17, RCOR1,
RDX, RGS5, RSKR, SET, SIRT5, SLC25A13, SLC7A8, SMIM14, SPTB, TAPT1-AS1, TFB1M, TIAL1, TMEM145, TSPAN9, TSPOAP1, TUBGCP5, UPP1, WASHC4, WDSUB1, ZBTB1, ZBTB40, ZC3H12C, ZC3H6, ZC3H8, ZNF718,
ZNF862

Down-regulated or lower (19):
- ANKRD30BL (ankyrin repeat domain 30B like)
- ANKRD55 (ankyrin repeat domain 55)
- BASP1 (brain abundant membrane attached signal protein 1)
- BCL11A (BCL11 transcription factor A)
- CACNA2D3 (calcium voltage-gated channel auxiliary subunit alpha2delta 3)
- CDH10 (cadherin 10)
- COBL (cordon-bleu WH2 repeat protein)
- GAP43 (growth associated protein 43)
- GRID2 (glutamate ionotropic receptor delta type subunit 2)
- HS3ST5 (heparan sulfate-glucosamine 3-sulfotransferase 5)
- KCNB1 (potassium voltage-gated channel subfamily B member 1)
- MAGI3 (membrane associated guanylate kinase, WW and PDZ domain containing 3)
- MSRA (methionine sulfoxide reductase A)
- MTUS2 (microtubule associated scaffold protein 2)
- NFIB (nuclear factor I B)
- PANTR1 (POU3F3 adjacent non-coding transcript 1)
- ROBO1 (roundabout guidance receptor 1)
- ROBO2 (roundabout guidance receptor 2)
- SCN3A (sodium voltage-gated channel alpha subunit 3)
